# receptor tyrosine kinase binding (GO:0030971)

Organism: Homo sapiens
Source: miEAA, GO Annotations indirect mature

microRNAs (757):
hsa-let-7c-5p, hsa-miR-1-3p, hsa-miR-101-5p, hsa-miR-103a-3p, hsa-miR-105-5p, hsa-miR-106a-5p, hsa-miR-106b-5p, hsa-miR-107, hsa-miR-10a-5p, hsa-miR-10b-5p, hsa-miR-1180-3p, hsa-miR-1182, hsa-miR-1185-2-3p, hsa-miR-1200, hsa-miR-1202, hsa-miR-1207-5p, hsa-miR-122-3p, hsa-miR-122-5p, hsa-miR-1224-3p, hsa-miR-1225-3p, hsa-miR-1226-3p, hsa-miR-1226-5p, hsa-miR-1228-3p, hsa-miR-1233-5p, hsa-miR-1236-3p,
hsa-miR-124-3p, hsa-miR-1245b-3p, hsa-miR-1247-3p, hsa-miR-1249-5p, hsa-miR-1250-3p, hsa-miR-1252-3p, hsa-miR-1253, hsa-miR-125a-3p, hsa-miR-125a-5p, hsa-miR-125b-1-3p, hsa-miR-125b-5p, hsa-miR-126-3p, hsa-miR-1262, hsa-miR-1264, hsa-miR-1267, hsa-miR-1271-5p, hsa-miR-1273h-5p, hsa-miR-1277-5p, hsa-miR-1281, hsa-miR-1285-3p, hsa-miR-1285-5p, hsa-miR-129-5p, hsa-miR-1293, hsa-miR-1295b-3p, hsa-miR-1295b-5p,
hsa-miR-1296-3p, hsa-miR-1297, hsa-miR-1304-3p, hsa-miR-1305, hsa-miR-1306-5p, hsa-miR-130a-5p, hsa-miR-130b-3p, hsa-miR-130b-5p, hsa-miR-132-3p, hsa-miR-1321, hsa-miR-133a-3p, hsa-miR-133b, hsa-miR-141-3p, hsa-miR-142-3p, hsa-miR-143-3p, hsa-miR-143-5p, hsa-miR-145-5p, hsa-miR-1468-3p, hsa-miR-146a-5p, hsa-miR-146b-5p, hsa-miR-148b-3p, hsa-miR-148b-5p, hsa-miR-149-3p, hsa-miR-150-3p, hsa-miR-150-5p,
hsa-miR-151a-5p, hsa-miR-151b, hsa-miR-153-5p, hsa-miR-1539, hsa-miR-155-3p, hsa-miR-155-5p, hsa-miR-15a-5p, hsa-miR-15b-5p, hsa-miR-16-1-3p, hsa-miR-16-2-3p, hsa-miR-16-5p, hsa-miR-17-5p, hsa-miR-181a-5p, hsa-miR-181c-5p, hsa-miR-182-5p, hsa-miR-1827, hsa-miR-183-5p, hsa-miR-185-5p, hsa-miR-186-3p, hsa-miR-186-5p, hsa-miR-188-3p, hsa-miR-18a-5p, hsa-miR-1909-3p, hsa-miR-190a-3p, hsa-miR-1910-3p,
hsa-miR-1912-3p, hsa-miR-1915-3p, hsa-miR-193a-3p, hsa-miR-193b-3p, hsa-miR-193b-5p, hsa-miR-194-3p, hsa-miR-195-3p, hsa-miR-195-5p, hsa-miR-196b-5p, hsa-miR-197-3p, hsa-miR-1972, hsa-miR-19a-3p, hsa-miR-19b-3p, hsa-miR-200a-3p, hsa-miR-200b-3p, hsa-miR-200c-3p, hsa-miR-202-5p, hsa-miR-203a-3p, hsa-miR-203a-5p, hsa-miR-203b-3p, hsa-miR-208a-5p, hsa-miR-208b-5p, hsa-miR-20a-5p, hsa-miR-20b-3p, hsa-miR-20b-5p,
hsa-miR-21-5p, hsa-miR-210-3p, hsa-miR-2110, hsa-miR-2114-5p, hsa-miR-2115-5p, hsa-miR-214-3p, hsa-miR-214-5p, hsa-miR-216a-5p, hsa-miR-217-5p, hsa-miR-218-5p, hsa-miR-221-3p, hsa-miR-222-3p, hsa-miR-222-5p, hsa-miR-223-3p, hsa-miR-2276-3p, hsa-miR-2276-5p, hsa-miR-2355-3p, hsa-miR-23a-3p, hsa-miR-23b-3p, hsa-miR-23c, hsa-miR-24-3p, hsa-miR-25-3p, hsa-miR-25-5p, hsa-miR-2682-5p, hsa-miR-26a-1-3p,
hsa-miR-26a-5p, hsa-miR-26b-3p, hsa-miR-26b-5p, hsa-miR-27a-3p, hsa-miR-27b-3p, hsa-miR-28-3p, hsa-miR-28-5p, hsa-miR-296-3p, hsa-miR-299-3p, hsa-miR-29b-3p, hsa-miR-300, hsa-miR-302a-3p, hsa-miR-302a-5p, hsa-miR-302b-3p, hsa-miR-302c-3p, hsa-miR-302c-5p, hsa-miR-302d-3p, hsa-miR-302e, hsa-miR-3065-3p, hsa-miR-3065-5p, hsa-miR-3074-5p, hsa-miR-30a-5p, hsa-miR-30b-3p, hsa-miR-30b-5p, hsa-miR-30c-1-3p,
hsa-miR-30c-2-3p, hsa-miR-30c-5p, hsa-miR-30d-5p, hsa-miR-30e-5p, hsa-miR-3120-3p, hsa-miR-3120-5p, hsa-miR-3122, hsa-miR-3130-5p, hsa-miR-3135b, hsa-miR-3137, hsa-miR-3143, hsa-miR-3149, hsa-miR-3150a-3p, hsa-miR-3150b-3p, hsa-miR-3153, hsa-miR-3165, hsa-miR-3167, hsa-miR-3170, hsa-miR-3183, hsa-miR-3184-3p, hsa-miR-3190-3p, hsa-miR-3191-5p, hsa-miR-3193, hsa-miR-3194-3p, hsa-miR-32-5p,
hsa-miR-320a-3p, hsa-miR-323a-3p, hsa-miR-323b-5p, hsa-miR-324-3p, hsa-miR-324-5p, hsa-miR-328-5p, hsa-miR-330-3p, hsa-miR-335-3p, hsa-miR-335-5p, hsa-miR-337-3p, hsa-miR-338-5p, hsa-miR-339-3p, hsa-miR-33a-3p, hsa-miR-33a-5p, hsa-miR-33b-5p, hsa-miR-342-3p, hsa-miR-34a-5p, hsa-miR-34b-5p, hsa-miR-3529-3p, hsa-miR-3606-3p, hsa-miR-361-5p, hsa-miR-3611, hsa-miR-3612, hsa-miR-3617-3p, hsa-miR-3619-3p,
hsa-miR-3619-5p, hsa-miR-362-3p, hsa-miR-363-3p, hsa-miR-363-5p, hsa-miR-3646, hsa-miR-3652, hsa-miR-3655, hsa-miR-365a-3p, hsa-miR-3662, hsa-miR-3663-3p, hsa-miR-3664-5p, hsa-miR-3665, hsa-miR-3667-3p, hsa-miR-367-3p, hsa-miR-367-5p, hsa-miR-3670, hsa-miR-3671, hsa-miR-3672, hsa-miR-3686, hsa-miR-3689a-3p, hsa-miR-3689b-3p, hsa-miR-3689c, hsa-miR-3689d, hsa-miR-3691-3p, hsa-miR-3714,
hsa-miR-371a-5p, hsa-miR-371b-5p, hsa-miR-372-3p, hsa-miR-372-5p, hsa-miR-373-3p, hsa-miR-373-5p, hsa-miR-374a-3p, hsa-miR-374b-3p, hsa-miR-374c-3p, hsa-miR-375-3p, hsa-miR-376a-3p, hsa-miR-376b-3p, hsa-miR-377-3p, hsa-miR-377-5p, hsa-miR-378a-5p, hsa-miR-383-3p, hsa-miR-3910, hsa-miR-3912-5p, hsa-miR-3913-5p, hsa-miR-3914, hsa-miR-3924, hsa-miR-3925-5p, hsa-miR-3929, hsa-miR-3934-5p, hsa-miR-3940-5p,
hsa-miR-3944-5p, hsa-miR-3972, hsa-miR-3973, hsa-miR-3977, hsa-miR-3978, hsa-miR-410-5p, hsa-miR-411-5p, hsa-miR-412-3p, hsa-miR-421, hsa-miR-423-5p, hsa-miR-424-5p, hsa-miR-4252, hsa-miR-4255, hsa-miR-4257, hsa-miR-4271, hsa-miR-4274, hsa-miR-4276, hsa-miR-4277, hsa-miR-4282, hsa-miR-4286, hsa-miR-4287, hsa-miR-429, hsa-miR-4291, hsa-miR-4297, hsa-miR-4306,
hsa-miR-4307, hsa-miR-431-5p, hsa-miR-4310, hsa-miR-432-5p, hsa-miR-4324, hsa-miR-4328, hsa-miR-4421, hsa-miR-4423-5p, hsa-miR-4430, hsa-miR-4433b-5p, hsa-miR-4434, hsa-miR-4435, hsa-miR-4443, hsa-miR-4465, hsa-miR-4469, hsa-miR-4474-3p, hsa-miR-4478, hsa-miR-4482-5p, hsa-miR-4483, hsa-miR-4484, hsa-miR-4485-5p, hsa-miR-4491, hsa-miR-4496, hsa-miR-449c-5p, hsa-miR-4504,
hsa-miR-4507, hsa-miR-450a-1-3p, hsa-miR-450a-2-3p, hsa-miR-4510, hsa-miR-4516, hsa-miR-4519, hsa-miR-451a, hsa-miR-451b, hsa-miR-4522, hsa-miR-4524a-3p, hsa-miR-4524a-5p, hsa-miR-4524b-3p, hsa-miR-4524b-5p, hsa-miR-4531, hsa-miR-4537, hsa-miR-454-3p, hsa-miR-455-3p, hsa-miR-4635, hsa-miR-4639-3p, hsa-miR-4642, hsa-miR-4644, hsa-miR-4646-3p, hsa-miR-4649-3p, hsa-miR-4650-5p, hsa-miR-4651,
hsa-miR-4653-3p, hsa-miR-4657, hsa-miR-4659a-3p, hsa-miR-4659a-5p, hsa-miR-4659b-3p, hsa-miR-4659b-5p, hsa-miR-4662a-3p, hsa-miR-4668-3p, hsa-miR-4676-5p, hsa-miR-4677-3p, hsa-miR-4679, hsa-miR-4682, hsa-miR-4685-3p, hsa-miR-4693-3p, hsa-miR-4697-3p, hsa-miR-4699-3p, hsa-miR-4699-5p, hsa-miR-4701-3p, hsa-miR-4707-3p, hsa-miR-4709-3p, hsa-miR-4712-3p, hsa-miR-4713-5p, hsa-miR-4717-3p, hsa-miR-4717-5p, hsa-miR-4720-5p,
hsa-miR-4722-5p, hsa-miR-4723-3p, hsa-miR-4725-3p, hsa-miR-4726-3p, hsa-miR-4728-3p, hsa-miR-4728-5p, hsa-miR-4731-5p, hsa-miR-4733-5p, hsa-miR-4736, hsa-miR-4739, hsa-miR-4753-3p, hsa-miR-4755-3p, hsa-miR-4756-5p, hsa-miR-4762-5p, hsa-miR-4763-3p, hsa-miR-4768-3p, hsa-miR-4768-5p, hsa-miR-4774-5p, hsa-miR-4776-3p, hsa-miR-4778-3p, hsa-miR-4778-5p, hsa-miR-4784, hsa-miR-4793-3p, hsa-miR-4795-5p, hsa-miR-4797-5p,
hsa-miR-4799-3p, hsa-miR-483-5p, hsa-miR-484, hsa-miR-485-5p, hsa-miR-486-3p, hsa-miR-489-3p, hsa-miR-491-5p, hsa-miR-493-5p, hsa-miR-494-3p, hsa-miR-494-5p, hsa-miR-495-3p, hsa-miR-497-5p, hsa-miR-498-5p, hsa-miR-5001-3p, hsa-miR-5002-5p, hsa-miR-5003-5p, hsa-miR-5006-5p, hsa-miR-5008-5p, hsa-miR-500a-5p, hsa-miR-5011-5p, hsa-miR-503-5p, hsa-miR-504-3p, hsa-miR-504-5p, hsa-miR-505-3p, hsa-miR-505-5p,
hsa-miR-506-3p, hsa-miR-508-5p, hsa-miR-5087, hsa-miR-5093, hsa-miR-511-5p, hsa-miR-512-3p, hsa-miR-513a-3p, hsa-miR-513b-3p, hsa-miR-513c-3p, hsa-miR-516a-3p, hsa-miR-516b-3p, hsa-miR-5189-3p, hsa-miR-518c-3p, hsa-miR-5192, hsa-miR-5193, hsa-miR-5196-3p, hsa-miR-5197-3p, hsa-miR-5197-5p, hsa-miR-519d-3p, hsa-miR-520a-3p, hsa-miR-520b-3p, hsa-miR-520c-3p, hsa-miR-520d-3p, hsa-miR-520d-5p, hsa-miR-520e-3p,
hsa-miR-524-5p, hsa-miR-526b-3p, hsa-miR-532-5p, hsa-miR-542-3p, hsa-miR-543, hsa-miR-544b, hsa-miR-545-3p, hsa-miR-548a-3p, hsa-miR-548a-5p, hsa-miR-548aa, hsa-miR-548ab, hsa-miR-548ac, hsa-miR-548ad-5p, hsa-miR-548ae-5p, hsa-miR-548aj-5p, hsa-miR-548ak, hsa-miR-548am-5p, hsa-miR-548ap-3p, hsa-miR-548ap-5p, hsa-miR-548aq-5p, hsa-miR-548ar-3p, hsa-miR-548ar-5p, hsa-miR-548as-5p, hsa-miR-548au-3p, hsa-miR-548au-5p,
hsa-miR-548aw, hsa-miR-548ay-5p, hsa-miR-548az-3p, hsa-miR-548az-5p, hsa-miR-548b-5p, hsa-miR-548bb-3p, hsa-miR-548bb-5p, hsa-miR-548c-3p, hsa-miR-548c-5p, hsa-miR-548d-3p, hsa-miR-548d-5p, hsa-miR-548e-3p, hsa-miR-548e-5p, hsa-miR-548f-3p, hsa-miR-548f-5p, hsa-miR-548g-5p, hsa-miR-548h-3p, hsa-miR-548h-5p, hsa-miR-548i, hsa-miR-548j-5p, hsa-miR-548n, hsa-miR-548o-5p, hsa-miR-548t-3p, hsa-miR-548t-5p, hsa-miR-548u,
hsa-miR-548w, hsa-miR-548x-5p, hsa-miR-548y, hsa-miR-548z, hsa-miR-552-3p, hsa-miR-552-5p, hsa-miR-556-5p, hsa-miR-5579-3p, hsa-miR-5580-3p, hsa-miR-5580-5p, hsa-miR-5581-5p, hsa-miR-5582-3p, hsa-miR-5582-5p, hsa-miR-5586-3p, hsa-miR-5587-3p, hsa-miR-5587-5p, hsa-miR-5588-3p, hsa-miR-5588-5p, hsa-miR-5589-3p, hsa-miR-5589-5p, hsa-miR-559, hsa-miR-5590-5p, hsa-miR-5591-3p, hsa-miR-564, hsa-miR-5680,
hsa-miR-5681a, hsa-miR-5688, hsa-miR-5689, hsa-miR-5691, hsa-miR-5693, hsa-miR-5694, hsa-miR-5696, hsa-miR-5697, hsa-miR-5698, hsa-miR-5699-3p, hsa-miR-5699-5p, hsa-miR-5702, hsa-miR-5703, hsa-miR-575, hsa-miR-578, hsa-miR-579-3p, hsa-miR-582-3p, hsa-miR-590-5p, hsa-miR-593-5p, hsa-miR-599, hsa-miR-605-5p, hsa-miR-6068, hsa-miR-607, hsa-miR-6077, hsa-miR-608,
hsa-miR-6086, hsa-miR-6089, hsa-miR-612, hsa-miR-6127, hsa-miR-6129, hsa-miR-6130, hsa-miR-6133, hsa-miR-6134, hsa-miR-615-3p, hsa-miR-616-5p, hsa-miR-622, hsa-miR-629-3p, hsa-miR-629-5p, hsa-miR-638, hsa-miR-641, hsa-miR-642a-5p, hsa-miR-646, hsa-miR-6499-3p, hsa-miR-650, hsa-miR-6501-5p, hsa-miR-651-3p, hsa-miR-6510-3p, hsa-miR-6511a-5p, hsa-miR-6512-3p, hsa-miR-6513-5p,
hsa-miR-6515-3p, hsa-miR-6515-5p, hsa-miR-6516-5p, hsa-miR-656-3p, hsa-miR-658, hsa-miR-660-3p, hsa-miR-661, hsa-miR-663a, hsa-miR-663b, hsa-miR-664b-3p, hsa-miR-665, hsa-miR-6716-5p, hsa-miR-6720-5p, hsa-miR-6722-3p, hsa-miR-6728-3p, hsa-miR-6729-3p, hsa-miR-6731-5p, hsa-miR-6733-5p, hsa-miR-6734-3p, hsa-miR-6736-5p, hsa-miR-6739-5p, hsa-miR-6740-3p, hsa-miR-6741-3p, hsa-miR-6742-3p, hsa-miR-6745,
hsa-miR-6747-3p, hsa-miR-6748-3p, hsa-miR-6748-5p, hsa-miR-6749-3p, hsa-miR-6751-5p, hsa-miR-6752-5p, hsa-miR-6754-3p, hsa-miR-6756-5p, hsa-miR-6758-5p, hsa-miR-6760-5p, hsa-miR-6763-5p, hsa-miR-6764-5p, hsa-miR-6766-5p, hsa-miR-6768-3p, hsa-miR-6769a-5p, hsa-miR-6769b-3p, hsa-miR-6769b-5p, hsa-miR-6770-5p, hsa-miR-6771-3p, hsa-miR-6776-5p, hsa-miR-6778-3p, hsa-miR-6778-5p, hsa-miR-6779-5p, hsa-miR-6780a-3p, hsa-miR-6780a-5p,
hsa-miR-6780b-3p, hsa-miR-6780b-5p, hsa-miR-6783-5p, hsa-miR-6785-5p, hsa-miR-6788-5p, hsa-miR-6793-3p, hsa-miR-6793-5p, hsa-miR-6794-3p, hsa-miR-6797-5p, hsa-miR-6799-5p, hsa-miR-6802-5p, hsa-miR-6803-5p, hsa-miR-6805-3p, hsa-miR-6807-5p, hsa-miR-6808-5p, hsa-miR-6809-3p, hsa-miR-6810-5p, hsa-miR-6814-5p, hsa-miR-6815-5p, hsa-miR-6817-3p, hsa-miR-6824-5p, hsa-miR-6825-5p, hsa-miR-6826-5p, hsa-miR-6830-3p, hsa-miR-6832-5p,
hsa-miR-6833-3p, hsa-miR-6833-5p, hsa-miR-6835-5p, hsa-miR-6837-3p, hsa-miR-6838-5p, hsa-miR-6839-3p, hsa-miR-6842-5p, hsa-miR-6845-3p, hsa-miR-6846-3p, hsa-miR-6847-3p, hsa-miR-6847-5p, hsa-miR-6849-3p, hsa-miR-6851-5p, hsa-miR-6855-5p, hsa-miR-6856-5p, hsa-miR-6857-5p, hsa-miR-6859-3p, hsa-miR-6864-3p, hsa-miR-6865-5p, hsa-miR-6866-5p, hsa-miR-6867-3p, hsa-miR-6870-3p, hsa-miR-6872-3p, hsa-miR-6873-3p, hsa-miR-6873-5p,
hsa-miR-6874-3p, hsa-miR-6875-3p, hsa-miR-6880-5p, hsa-miR-6881-3p, hsa-miR-6882-5p, hsa-miR-6883-5p, hsa-miR-6884-5p, hsa-miR-6885-3p, hsa-miR-6885-5p, hsa-miR-6886-3p, hsa-miR-6888-3p, hsa-miR-6892-3p, hsa-miR-6893-5p, hsa-miR-6894-5p, hsa-miR-7-5p, hsa-miR-708-5p, hsa-miR-7106-5p, hsa-miR-7108-3p, hsa-miR-7108-5p, hsa-miR-7110-3p, hsa-miR-7110-5p, hsa-miR-7111-3p, hsa-miR-7113-3p, hsa-miR-7150, hsa-miR-7151-3p,
hsa-miR-7152-5p, hsa-miR-7153-5p, hsa-miR-7154-3p, hsa-miR-7155-5p, hsa-miR-7157-5p, hsa-miR-7160-5p, hsa-miR-7161-3p, hsa-miR-7161-5p, hsa-miR-7162-5p, hsa-miR-744-3p, hsa-miR-744-5p, hsa-miR-758-3p, hsa-miR-759, hsa-miR-761, hsa-miR-765, hsa-miR-766-3p, hsa-miR-766-5p, hsa-miR-7703, hsa-miR-7705, hsa-miR-7847-3p, hsa-miR-7850-5p, hsa-miR-7852-3p, hsa-miR-7853-5p, hsa-miR-7855-5p, hsa-miR-7973,
hsa-miR-7977, hsa-miR-802, hsa-miR-8055, hsa-miR-8069, hsa-miR-8071, hsa-miR-8075, hsa-miR-8085, hsa-miR-8087, hsa-miR-873-3p, hsa-miR-874-5p, hsa-miR-875-5p, hsa-miR-876-5p, hsa-miR-877-5p, hsa-miR-885-5p, hsa-miR-887-5p, hsa-miR-889-3p, hsa-miR-891a-3p, hsa-miR-891b, hsa-miR-892b, hsa-miR-9-3p, hsa-miR-9-5p, hsa-miR-92a-1-5p, hsa-miR-92a-2-5p, hsa-miR-92a-3p, hsa-miR-92b-3p,
hsa-miR-93-5p, hsa-miR-937-5p, hsa-miR-938, hsa-miR-940, hsa-miR-942-5p, hsa-miR-96-5p, hsa-miR-98-5p
